# long-chain fatty-acyl-CoA biosynthetic process

Organism: Bos taurus
Source: Gene Ontology annotations
Aspect: biological process
Evidence codes: IEA electronic annotation

The chemical reactions and pathways resulting in the formation of a long-chain fatty-acyl-CoA any derivative of coenzyme A in which the sulfhydryl group is in a thioester linkage with a long-chain fatty-acyl group. A long-chain fatty acid has an aliphatic tail containing 13 to 22 carbons.

Genes annotated directly: involved in, IEA (5):
ELOVL4 ELOVL6 ELOVL3 ELOVL7 ELOVL5

Identifier: GO:0035338
Synonyms: long-chain fatty acyl CoA biosynthetic process; long-chain fatty-acyl-CoA anabolism; long-chain fatty-acyl-CoA biosynthesis; long-chain fatty-acyl-CoA formation; long-chain fatty-acyl-CoA synthesis
Parent terms: is a long-chain fatty-acyl-CoA metabolic process; is a fatty-acyl-CoA biosynthetic process
